# Cancer immunotherapy by PD-1 blockade

Organism: Homo sapiens
Source: miEAA, miRPathDB WikiPathways mature

microRNAs (11):
- hsa-miR-103a-2-5p
- hsa-miR-138-5p
- hsa-miR-139-5p
- hsa-miR-146a-5p
- hsa-miR-152-3p
- hsa-miR-15a-5p
- hsa-miR-200b-3p
- hsa-miR-4720-3p
- hsa-miR-4804-3p
- hsa-miR-6826-5p
- hsa-miR-9-5p
